Organism: Homo sapiens
Source: Gene Ontology annotations
Aspect: biological process
Evidence codes: IEA electronic annotation; ISS sequence or structural similarity

Genes annotated directly (5):
- AKIRIN1 (akirin 1): involved in, ISS; IEA
- EPHB1 (EPH receptor B1): involved in, ISS; IEA
- MSTN (myostatin): involved in, ISS
- SIRT2 (sirtuin 2): involved in, ISS
- SIX4 (SIX homeobox 4): involved in, ISS; IEA

GO term: negative regulation of satellite cell differentiation
Any process that stops, prevents or reduces the frequency, rate or extent of satellite cell differentiation.
Identifier: GO:1902725
Synonyms: down regulation of satellite cell differentiation; down-regulation of satellite cell differentiation; downregulation of satellite cell differentiation
Parent terms: is a negative regulation of skeletal muscle cell differentiation
Regulates: negatively regulates skeletal muscle satellite cell differentiation
